# arylformamidase activity

Organism: Aspergillus nidulans FGSC A4
Source: Gene Ontology annotations
Aspect: molecular function
Evidence codes: IBA biological aspect of ancestor; IEA electronic annotation

Catalysis of the reaction: N-formyl-L-kynurenine + H2O = formate + L-kynurenine.

Genes annotated directly (1):
- ANIA_01271 (arylformamidase): enables, IBA; IEA

Genes annotated directly: enables, IEA (5):
ANIA_01054 ANIA_05060 ANIA_05068 ANIA_10146 ANIA_11053

Identifier: GO:0004061
Parent terms: is a hydrolase activity, acting on carbon-nitrogen (but not peptide) bonds, in linear amides
